MSC
Homo sapiens, Harmonizome dataset Pathway Commons Protein-Protein Interactions

musculin. The protein encoded by this gene is a transcriptional repressor capable of binding an E-box element either as a homodimer or as a heterodimer with E2A in vitro. The encoded protein also forms heterodimers with E2A proteins in vivo. This protein is capable of inhibiting the transactivation capability of E47, an E2A protein, in mammalian cells. This gene is a downstream target of the B-cell receptor signal transduction pathway. [provided by RefSeq, Jul 2008] (NCBI Entrez Gene Database, 9242)

Link: http://www.ncbi.nlm.nih.gov/gene/9242
Set type: interacting protein
Association: protein-protein associations from low-throughput or high-throughput protein-protein interaction data
Measurement: association by data aggregation

Genes (6):
- TCF3 (transcription factor 3)
- TAF1 (TATA-box binding protein associated factor 1)
- TCF4 (transcription factor 4)
- TCF12 (transcription factor 12)
- EWSR1 (EWS RNA binding protein 1)
- ID2 (inhibitor of DNA binding 2)
